Organism: Saccharomyces cerevisiae S288C
Source: Gene Ontology annotations
Aspect: molecular function
Evidence codes: IBA biological aspect of ancestor; IDA direct assay; IPI physical interaction

Genes annotated directly (4):
- CYC8 (transcription regulator CYC8): enables, IDA (has input HOS2) PMID:14525981; IDA (has input RPD3) PMID:14525981
- DEP1: enables, IBA
- SDS3 (Sds3p): enables, IBA
- TUP1 (chromatin-silencing transcriptional regulator TUP1): enables, IDA PMID:14525981; IPI with RPD3 (has input RPD3) PMID:14525981

GO term: histone deacetylase binding
Binding to histone deacetylase.
Identifier: GO:0042826
Parent terms: is a enzyme binding
